quinolinate catabolic process
Macaca mulatta, Gene Ontology annotations

The chemical reactions and pathways resulting in the breakdown of quinolinate, the anion of quinolinic acid, also known as 2,3-pyridinedicarboxylic acid.

Identifier: GO:0034213
Synonyms: quinolinate breakdown; quinolinate catabolism; quinolinate degradation
Parent terms: is a dicarboxylic acid catabolic process; is a quinolinate metabolic process; is a pyridine-containing compound catabolic process
Aspect: biological process
Evidence codes: IBA biological aspect of ancestor

Genes annotated directly (1):
- QPRT (quinolinate phosphoribosyltransferase): involved in, IBA
